GO term: metalloaminopeptidase activity
Species: Dictyostelium discoideum
Database: Gene Ontology annotations
Description: Catalysis of the hydrolysis of a single N-terminal amino acid residue from a polypeptide chain by a mechanism in which water acts as a nucleophile, one or two metal ions hold the water molecule in place, and charged amino acid side chains are ligands for the metal ions.
Identifier: GO:0070006
Parent terms: is a aminopeptidase activity; is a metalloexopeptidase activity
Aspect: molecular function
Evidence codes: IBA biological aspect of ancestor; IEA electronic annotation; ISS sequence or structural similarity

Genes annotated directly (3):
- map1d (methionine aminopeptidase): enables, IEA; IBA
- metap1 (methionine aminopeptidase 1): enables, IEA; IBA
- xpnpep1 (Xaa-Pro aminopeptidase 1): enables, IEA; ISS

Genes annotated directly: enables, IEA (5):
- lap (leucine aminopeptidase)
- lkhA (leukotriene A4 hydrolase)
- metap2 (methionine aminopeptidase 2)
- pepD (peptidase D)
- xpnpep3 (Xaa-Pro aminopeptidase 3)

Genes annotated directly: enables, IBA (5):
DDB_G0273539, psaB, DDB_G0273419, dnpep, psaA
